Gene list: Pyruvate carboxylase deficiency
Species: Homo sapiens
Database: Enrichr library Rare Diseases GeneRIF ARCHS4 Predictions
Set type: genes associated with a disease
Resource: https://www.ncbi.nlm.nih.gov/gene/about-generif

Genes (200):
CDC42EP1, RP4-608O15.3, CNOT12, TDO2, ACSS2, FGL1, ORM1, PAH, CD151, F2, PLCB3, MST1, ASL, ABCG8, GPAM, CYB5R3, MLXIPL, CBS, ADH1B, ABCC6, ITGB5, MGAT4B, F11, UGT2B7, ORM2,
ALDH4A1, ANG, ABCC2, SNX33, SEC16B, HPN, PCK1, POR, HAO1, AKR1C4, ACSM5, CES1, SURF4, NUCB1, NFE2L1, HNF4A, APOC2, ERGIC1, OTC, ERF, HPX, AMBP, AIFM2, FGB, EPN1,
C5, SAA4, CYP2D6, CFB, RARRES2, SLC4A2, NR1H4, SERPINF2, MBL2, C1orf115, RRBP1, SLC39A14, BOK, SLC2A2, LAMP1, CIDEC, C8A, SDF4, TMBIM1, P4HB, ACO1, TRAF7, APOC3, C4A, ASGR2,
UGT1A4, ACSF2, AKT1S1, SLC26A1, AADAC, RBP4, APOC4-APOC2, SLC12A4, UGT2B4, PXDC1, AARS1, PHLDA3, SLC39A7, NPLOC4, SLC28A1, HPR, APOC1, GPD1, HSD17B6, CYP4F2, EPHX1, F9, SLC1A5, CYP2C18, ALDH2,
ALB, PRODH2, ACTN4, OSGIN1, AKR1C3, AOX1, HP, G6PC1, CLUH, SLC25A10, MYO1C, CYP2C9, TMEM37, DPYS, BHMT2, KNG1, LTBR, ITIH4, F7, MTND4P20, NOMO1, PCYT2, AGPAT2, INF2, GANAB,
SACK1G, OAF, PROC, EPS8L2, SEC61A1, HRG, AP3D1, HGD, SLC22A7, CHPF, ITIH2, NACC1, ZC3H7B, SLC38A3, VTN, C8B, DLST, ASGR1, ISOC2, ITIH1, TSKU, GPT2, C3, C1S, SELENOP,
HPD, KIF1C, TF, HDLBP, PON1, SERPIND1, CEBPA, NAGLU, CFHR5, CPB2, ACY1, TRIB3, MAT1A, ADH6, ANGPTL3, BAAT, NDST1, CERS2, FGA, EIF4G1, LONP1, FGFRL1, C2, NR1I2, FGFR4,
TKFC, SERPINF1, SLC22A1, SERPINA1, RETSAT, PLG, ASS1, GLTPD2, APOA5, GJB1, MOGS, LRP5, SLCO1B1, TST, SERPINC1, C4BPA, SERPINA4, AGT, CYP8B1, FTCD, SEPHS2, AGXT, ITIH3, APOH, PNPLA2
